Organism: Macaca mulatta
Source: Gene Ontology annotations
Aspect: molecular function
Evidence codes: IBA biological aspect of ancestor; IEA electronic annotation

Genes annotated directly: enables, IBA; IEA (19):
LOC717517 LOC718510 OC90 PLA2G15 PLA2G1B PLA2G2A PLA2G2C PLA2G2D PLA2G2E PLA2G4A PLA2G4B PLA2G4D PLA2G4E PLA2G4F PLA2G6 PLAAT4 PLAAT5 PLB1 PNPLA8

Genes annotated directly: enables, IEA; IBA (5):
- ABHD3 (abhydrolase domain containing 3, phospholipase)
- PLA2G2F (phospholipase A2 group IIF)
- PLA2G5 (phospholipase A2 group V)
- PLAAT1 (phospholipase A and acyltransferase 1)
- PLAAT3 (phospholipase A and acyltransferase 3)

Genes annotated directly: enables, IEA (11):
PLA2G3 PLA2G12A PLA2G4C PNPLA3 PLA2G12B PLA2G7 PRDX6 CFI PNPLA4 PROCA1 PNPLA2

GO term: A2-type glycerophospholipase activity
A glycerophospholipase activity that cleaves the fatty acid attached to the sn-2 position of the glycerol group of a glycerophospholipid. Substrates include phosphatidylcholine, phosphatidylethanolamine, choline plasmalogen and phosphatides.
Identifier: GO:0004623
Synonyms: phospholipase A2 activity
Parent terms: is a glycerophospholipase activity; is a carboxylic ester hydrolase activity
